# monoatomic ion homeostasis

Organism: Candida albicans SC5314
Source: Gene Ontology annotations
Aspect: biological process
Evidence codes: IBA biological aspect of ancestor

Any process involved in the maintenance of an internal steady state of monoatomic ions within an organism or cell. Monatomic ions (also called simple ions) are ions consisting of exactly one atom.

Genes annotated directly (1):
- CAALFM_C406370CA (uncharacterized protein): involved in, IBA

Further genes annotated to more specific terms (107):
ADE5,7 AFT2 ALR1 ALS1 ALS3 AMO1 ATM1 CAALFM_C105010CA CAALFM_C109780CA CAALFM_C111020WA CAALFM_C113490CA CAALFM_C202490CA CAALFM_C203530WA CAALFM_C207010WA CAALFM_C300630WA CAALFM_C304360WA CAALFM_C305410WA CAALFM_C406770WA CAALFM_C503480CA CAALFM_C603800CA CAALFM_C700430WA CAALFM_CR00430CA CAALFM_CR03730CA CAALFM_CR06040WA CAALFM_CR06870CA
CAALFM_CR07300WA CAALFM_CR10800CA CCC1 CCC2 CCS1 CFL1 CFL11 CFL2 CFL4 CFL5 CGA1 CNB1 CNH1 CRD2 CRP1 CSA1 CSA2 CSR1 CUP1 CUP2 CUP5 DFG16 ECM7 ENA2 ENA21
FAB1 FET3 FET31 FET33 FET34 FET99 FRE10 FRE3 FRE7 FRE9 FRP1 FRP2 FTR1 GDT1 GPA2 GRF10 GRX3 HMX1 IRF1 IRO1 ISU1 MAC1 MNR2 MRS4 NHX1
PEP12 PGA10 PGA7 PHO4 PMA1 PMC1 PMR1 RBT5 RIM101 SCO1 SEF1 SFU1 SIT1 SMF11 SMF12 SMF13 SMF3 SPF1 STV1 TFP1 TOK1 TRK1 VCX1 VMA13 VMA2
VMA6 VMA7 VMA8 VPH1 YVC1 ZCF20 ZRC1

Identifier: GO:0050801
Parent terms: is a chemical homeostasis
Child terms with annotated genes: intracellular monoatomic ion homeostasis (103); monoatomic cation homeostasis (107)
